microRNA set: C19orf12
Species: Homo sapiens
Database: miEAA, NPInter mature

microRNAs (18):
hsa-miR-92a-1-5p, hsa-miR-363-3p, hsa-miR-2110, hsa-miR-32-3p, hsa-miR-4310, hsa-miR-92b-3p, hsa-miR-586, hsa-miR-142-3p, hsa-miR-25-3p, hsa-miR-367-3p, hsa-miR-1178-3p, hsa-miR-155-3p, hsa-miR-1288-3p, hsa-miR-607, hsa-miR-493-3p, hsa-miR-3152-3p, hsa-miR-624-3p, hsa-miR-545-3p
